Gene set: pharynx(WBbt:0003681)
Species: Caenorhabditis elegans
Database: WormEnrichr library Anatomic Associations WormBase 2018
Set type: genes associated with an anatomical structure

Genes (622):
aak-2, abce-1, abf-1, abl-1, abts-1, abu-1, acs-2, acs-22, acs-4, adbp-1, agr-1, aha-1, aip-1, ajm-1, akt-2, alg-1, aman-2, amph-1, anmt-1, ant-1.1, ant-1.2, apa-2, apm-3, apx-1, apy-1,
aqp-1, arf-1, arl-8, asd-1, asna-1, asp-18, asp-6, asps-1, attf-4, attf-6, avr-15, bath-38, bcat-1, bcl-11, bec-1, C08G9.2, C27D8.4, C29F7.2, C29F7.3, cacn-1, cah-2, cah-3, cah-4, cah-5, calu-1,
calu-2, cas-1, cbpl-1, ccch-1, ccm-3, ccr-4, cdc-25.2, cdd-1, cdkr-3, cdr-4, cebp-1, ced-10, ceh-16, ceh-2, ceh-22, ceh-34, ceh-38, ceh-88, cest-17, cey-1, cey-2, cfz-2, cgt-3, chd-3, chn-1,
chs-2, chup-1, clc-1, cle-1, clip-1, cnnm-1, cnnm-3, cogc-3, cox-6C, cpl-1, cpz-1, crim-1, crml-1, crp-1, crt-1, ctnb-1, cts-1, cua-1, cul-6, cwc-15, cwn-2, cyc-2.1, cyk-3, cyn-4, cyp-33E2,
D2096.6, daf-16, daf-19, daf-28, daf-3, daf-31, daf-4, daf-41, daf-7, dct-1, ddl-1, ddr-1, dhhc-4, did-2, die-1, din-1, dlc-1, dlc-5, dli-1, dmd-6, dnc-2, dnj-27, dnpp-1, dpy-18, dpy-2,
dpy-22, drag-1, dve-1, dyn-1, eaf-1, eak-7, eat-20, eat-4, eat-5, eat-6, eel-1, egg-6, egl-27, egl-3, egl-44, egrh-1, ehbp-1, eif-1, eif-3.D, elc-1, elf-1, ell-1, elpc-1, elpc-3, emb-8,
emb-9, enpl-1, eor-1, epn-1, esyt-2, exoc-7, F13A2.4, F13B12.1, F23H11.4, F36A2.7, F36F2.1, F40F8.1, F54C8.7, F55H12.4, F56A8.3, F58E6.11, faah-1, fahd-1, fat-3, fat-5, fdgt-1, feh-1, fkb-6, fkh-7, fkh-9,
fln-2, folt-1, fox-1, frm-1, fshr-1, ftn-2, fust-1, gakh-1, gcc-1, gcs-1, gdh-1, gei-18, gem-1, ger-1, ges-1, gfat-1, gid-8, glb-10, glo-4, glt-3, glt-5, gob-1, gpa-12, gpa-16, gpb-1,
gpn-1, gsr-1, gst-14, gst-4, gst-5, gstk-2, gtl-2, gyg-1, haf-7, ham-3, har-1, hgo-1, hgrs-1, hid-1, hipr-1, his-24, hlh-11, hlh-30, hmg-1.1, hmg-4, hrpc-1, hsp-16.1, hsp-16.2, hsp-16.20, hsp-16.41,
hsp-16.48, hsp-25, hsp-90, hst-2, hst-3.1, icd-1, icl-1, idpp-5, ifa-1, ifb-1, ifc-1, ifc-2, ife-2, iff-2, igcm-1, igcm-2, ina-1, ing-3, ins-11, ins-16, ins-22, ins-23, ins-26, ins-29, ins-34,
ins-36, ins-39, insc-1, inx-2, inx-3, inx-6, ipla-7, itr-1, jmjd-2, jun-1, K11H12.7, kat-1, kgb-1, kin-10, kin-19, kin-36, klp-4, kpc-1, kri-1, lam-1, lam-3, lap-1, lat-1, lat-2, lec-6,
lep-2, let-502, let-522, let-526, let-607, let-7, let-721, let-767, let-805, lev-11, lgg-1, lgg-2, lin-11, lin-3, lin-4, lin-41, lin-54, lir-1, lit-1, lmp-1, lnkn-1, lrk-1, lron-1, lron-11, lron-2,
lron-8, M176.5, M60.6, M70.5, mab-10, mab-31, magi-1, magu-4, mai-2, mak-2, mau-8, max-2, mbk-2, mce-1, mct-1, mdh-2, mdl-1, meg-4, mek-1, mel-11, memo-1, mfap-1, mig-10, mig-14, mig-6,
mir-1, mir-236, mir-245, mir-251, mir-255, mir-4813, mir-52, mir-53, mir-58.1, mir-80, mir-83, mir-84, misc-1, miz-1, mlc-1, mlc-2, mlc-3, mlk-1, mnk-1, mrp-1, mrp-5, mrpl-28, mstr-1, mtl-1, mtm-1,
mup-4, mxl-3, myo-1, myo-2, nape-1, nape-2, nas-4, nasp-1, ncam-1, nck-1, ncr-1, ndub-5, nduf-7, nep-1, nex-1, nfi-1, nhr-111, nhr-123, nhr-131, nhr-133, nhr-15, nhr-152, nhr-153, nhr-154, nhr-156,
nhr-17, nhr-178, nhr-179, nhr-206, nhr-208, nhr-213, nhr-228, nhr-231, nhr-237, nhr-28, nhr-4, nhr-42, nhr-44, nhr-54, nhr-56, nhr-57, nhr-62, nhr-64, nhr-76, nhr-84, nhr-86, nhr-98, nipi-3, nlp-13, nlp-15,
nlp-8, nmad-1, nog-1, nsf-1, nspg-4, nstp-4, nud-2, num-1, numr-1, nurf-1, oig-2, oig-3, ooc-5, ost-1, otpl-2, otub-1, oxy-5, pac-1, pacs-1, pan-1, pat-12, pbs-6, pdhk-2, pdk-1, peb-1,
pept-3, pes-1, pfd-1, pfk-1.1, pfn-2, pgam-5, pgp-1, pgp-14, pgp-3, pha-1, pha-4, phb-1, phb-2, phf-5, phg-1, pign-1, pigv-1, pink-1, pinn-4, pir-2, pitr-1, pkn-1, plst-1, png-1, pop-1,
ppfr-1, ppm-2, pptr-1, pqbp-1.1, pqn-75, pqn-92, prmt-1, prx-19, ptl-1, ptp-2, ptrn-1, pxf-1, pxl-1, R04F11.5, R05G6.10, R07B1.9, R07E5.7, R148.3, rad-8, rars-2, rbm-26, rfip-1, rfp-1, rict-1, rme-1,
rme-6, rpm-1, rpn-10, rpn-6.1, rpn-7, rsbp-1, rsd-3, rsf-1, rsks-1, rtfo-1, rund-1, sacm-1L, sax-7, sbt-1, scav-3, sdn-1, sdpn-1, sel-10, sel-2, set-18, set-2, seu-1, shc-1, shl-1, shn-1,
sid-1, sid-3, sir-2.1, sir-2.2, sir-2.3, skn-1, skr-1, skr-3, slc-5A12, slc-9B.1, sma-1, sma-10, sma-3, sma-5, sma-6, sma-9, snr-5, snrp-200, snx-3, sod-3, spc-1, spon-1, sqv-4, srgp-1, sta-1,
sti-1, stl-1, strd-1, strm-1, sup-12, sup-35, sup-36, sup-37, sur-7, swsn-9, T01H3.3, T07F8.4, T22C1.6, tap-1, tat-3, tba-1, tba-2, tbb-1, tbb-6, tbc-3, tbx-2, tdp-1, ten-1, tmem-135, tmem-184,
tnc-2, tni-4, tomm-7, tph-1, tre-4, trxr-1, tsp-12, tsp-15, tsp-21, twf-2, twk-22, twk-3, txdc-9, uba-1, ubc-9, ubl-5, ubq-2, ubxn-6, ucp-4, uev-1, ugt-16, ugt-29, ulp-4, unc-115, unc-23,
unc-36, unc-78, unc-87, unc-94, upp-1, usp-46, utx-1, vab-10, vab-2, vab-3, vha-19, vha-5, vig-1, vps-2, vps-32.1, vps-33.1, vps-33.2, vps-35, vps-52, vps-53, vrk-1, W05B10.4, W08E12.7, W09C5.1, wts-1,
wwp-1, xnd-1, xrep-4, Y105C5A.15, Y40B1B.7, Y41C4A.11, Y56A3A.7, yop-1, ZC204.12, ZC443.3, zfp-1, zfp-2, zip-2, zip-4, ZK262.2, ZK632.12, ZK637.6, ZK792.4, ZK829.7, ztf-17, ztf-2, ztf-3
